Organism: Xenopus laevis
Source: Gene Ontology annotations
Aspect: biological process
Evidence codes: IEA electronic annotation; IMP mutant phenotype

Genes annotated directly (1):
- lhx1.L (LIM homeobox 1 L homeolog): acts upstream of or within, IMP PMID:11291848

Genes annotated directly: acts upstream of or within, IEA (10):
wnt8b.S, dand5.S, wnt8a.L, dll1.S, dand5.L, smad2.L, wnt8a.S, cer1.S, wnt8b.L, dll1.L

Further genes annotated to more specific terms (103):
dlx2.L, mecom.S, irx4.S, zic1.S, foxh1.L, cfap53.L, fzd7.L, nr6a1.S, ripply2.2.S, ctnnb1.L, rspo2.L, mkx.L, ventx1.L, ripply2.S, dvl2.L, foxi3.2.S, wt1.S, meis3.S, notch2.S, hwa.L, irx5.L, dnaaf11.L, grem1.L, aida.L, pld6.S,
foxd4l1.S, irx1.L, dhrs3.L, setdb2.S, prickle1.S, dvl1.L, tert.L, ascl1.L, cirbp.L, frat2.S, daw1.S, mdfic.S, gdf3.S, irx3.L, nodal2.L, foxn4.S, foxb1.S, foxa4.L, ccdc88c.L, bicc1.S, nodal5.L, fzd7.S, esr1.L, dnai1.L, celsr1.S,
nbl1.L, nodal1.L, pgat.L, crx.S, fgf2.L, hes7.L, c2h2orf49.L, ventx1.2.S, dll3.L, usp16.L, dicer1.L, bicc1.L, ror2.L, mkx.S, pax8.L, zic2.S, meis3.L, irx2.S, aldh1a2.L, ventx1.S, fbxl15.L, smad6.L, mmp21.L, wnt1.L, nlk.2.S,
tshz1.L, ventx3.2.S, pou5f3.2.L, hey1.S, irx4.L, irx1.S, tdrd5.L, lrrfip2.L, edil3.L, igfbp5.L, sdc4.L, crx.L, mef2a.L, irx5.S, irx3.S, nodal.L, mak.L, irx2.L, zic2.L, tigd5.L, foxi3.2.L, aida.S, wnt6.S, prickle1.L, wnt11b.L,
hhex.L, pou5f3.3.L, tbxt.S

GO term: regionalization
The pattern specification process that results in the subdivision of an axis or axes in space to define an area or volume in which specific patterns of cell differentiation will take place or in which cells interpret a specific environment.
Identifier: GO:0003002
Parent terms: is a pattern specification process
Child terms with annotated genes: tripartite regional subdivision (5); anterior/posterior pattern specification (49); dorsal/ventral pattern formation (42); proximal/distal pattern formation (15); specification of animal organ identity (3); spinal cord patterning (3); neural tube patterning (7); midbrain-hindbrain boundary initiation (1); forebrain regionalization (3); segmentation (19); neural plate regionalization (3); left/right pattern formation (19)
